# U1 snRNA 3'-end processing

Organism: Schizosaccharomyces pombe
Source: Gene Ontology annotations
Aspect: biological process
Evidence codes: IBA biological aspect of ancestor

Any process involved in forming the mature 3' end of a U1 snRNA molecule.

Genes annotated directly (3):
- rrp43 (exosome subunit Rrp43): involved in, IBA
- rrp45 (exosome subunit Rrp45): involved in, IBA
- rrp42 (exosome subunit Rrp42): involved in, IBA

Identifier: GO:0034473
Synonyms: U1 snRNA 3' end processing
Parent terms: is a snRNA 3'-end processing
